# WP190 Cell cycle

Organism: Mus musculus
Source: miEAA, miRWalk Pathways mature

microRNAs (51):
mmu-let-7b-5p, mmu-miR-103-3p, mmu-miR-106b-5p, mmu-mir-10a, mmu-miR-10a-5p, mmu-miR-122-5p, mmu-miR-124-3p, mmu-mir-132, mmu-miR-132-3p, mmu-miR-133a-3p, mmu-miR-136-5p, mmu-mir-137, mmu-miR-140-5p, mmu-miR-145a-5p, mmu-miR-149-5p, mmu-miR-15a-5p, mmu-miR-16-5p, mmu-miR-17-5p, mmu-miR-181a-5p, mmu-miR-18a-5p, mmu-miR-195a-5p, mmu-miR-19b-3p, mmu-miR-1a-3p, mmu-miR-206-3p, mmu-miR-223-3p,
mmu-miR-23b-3p, mmu-miR-24-3p, mmu-miR-26a-5p, mmu-miR-27b-3p, mmu-miR-2861, mmu-miR-291a-3p, mmu-miR-291b-3p, mmu-miR-294-3p, mmu-miR-295-3p, mmu-miR-29b-3p, mmu-miR-301b-3p, mmu-miR-302d-3p, mmu-miR-30e-5p, mmu-miR-31-5p, mmu-miR-324-3p, mmu-miR-335-5p, mmu-miR-340-5p, mmu-miR-362-5p, mmu-miR-425-5p, mmu-miR-449a-5p, mmu-miR-503-5p, mmu-miR-758-3p, mmu-miR-7b-5p, mmu-miR-9-5p, mmu-miR-93-5p,
mmu-mir-98
